mmu-miR-144
Mus musculus, miRecords validated targets

Validated targets (1):
- Enpp6 (ectonucleotide pyrophosphatase/phosphodiesterase 6): PMID 20035504
